Organism: Homo sapiens
Source: ChEA3 tissue library, lymphatic
Content: genes co-expressed with the factor in samples of this tissue

Co-expressed genes (300):
RPL21P75 RPLP1P11 HSP90AB6P NUCKS1P1 RP11-666O2.5 H3-5 SEPTIN7P7 RP11-543E8.2 RPL10P1 RP3-476K8.4 HNRNPKP3 RPS23P7 PABPC3 RPS15AP25 PIN4P1 RP3-510O8.3 RP4-570O12.2 C2orf80 HNRNPA1P46 RP11-344H11.5 FSCN3 RPS4XP20 RP3-417G15.1 RPL39L NPM1P8
RP5-836E8.1 RP11-864N7.2 RP1-182O16.1 ACTBL2 RPS8P6 RPSAP28 AC092569.2 PTMAP2 RAD9A HMGB3P11 RP11-343B5.1 H2AC25 RP11-43P5.1 MICOS10-NBL1 TMEM160 CTD-2550O8.5 RPL36A-HNRNPH2 RP11-52I18.1 RP3-406A7.3 NACA4P RP4-775C13.1 CTC-260F20.3 RP11-1099M24.7 GS1-393G12.13 RP11-229A12.2
AC016712.2 ZNF90 RP11-389O22.4 RP11-123M21.2 CMB9-22P13.1 CTC-661I16.2 NPM1P52 COX5BP1 RP1-146I3.1 WBP11P1 HMGB1P12 RP11-359H3.1 UBE2D3P1 VPREB3 CTD-2186M15.1 YBEY RP11-329A14.2 RP11-451M19.2 RP11-87C12.2 UBE2D2 CHCHD3P1 HMGB3P31 DEGS2 AP000568.2 RPL5P8
RP11-54D18.2 CTC-559E9.2 RP11-512F24.1 ATG10 RP11-430C1.2 RP11-208P4.1 AP000619.6 SNRPD1 RPL34 RP11-444B24.2 RP11-439A17.5 RP11-691N7.6 BFSP2 CACNG2 RP11-820K3.2 RP4-803A2.1 AC114755.4 TRIM60 RP11-490K7.1 HMGB1P39 RPL34P34 BNIP3P37 HSPD1P8 AF131215.1 SNRPF
CTD-2290C23.2 RP5-837J1.1 RPLP1 AC093142.2 RPL31P59 AC005363.9 LYSMD2 RP11-758G22.1 AC007969.5 RP11-829H16.2 CARM1LP PIN4 RP3-339A18.3 XXBAC-BCX105G6.12 AL354828.1 RP11-542E6.3 CDV3P1 AC092638.2 RP11-558O12.1 CTC-458A3.1 BLOC1S4 RPSAP25 DDTL RPL21P42 RPL21P132
UBBP3 RP13-235E23.1 RP1-102G20.2 RP9 UBE2NL C8orf89 AGPS-DT POLD4 TCEA1P3 RPL17P22 RP11-270M14.1 RP11-166J22.1 SNRPE RPS17P2 RPL31P35 HMGN2P40 RPL17P1 RP11-478H16.1 RP11-697N18.1 RP11-92C4.4 RPL24P4 RPS23P6 RPL21P106 CTD-2122P11.1 RP11-481K9.4
RPL10 COPS7B RPS19 KB-1205A7.1 NPM1P43 MTND2P12 RPL26P37 TMCO5B NUCLEOLINP2 RP11-690D19.1 ARL6IP1P1 EIF5P1 PTRHD1 SMIM20 RPL21P135 DSE HMGB3P7 SNRPGP8 RPL21P13 CKS1BP5 RP11-672L10.5 SEPTIN7P8 RP11-471G13.2 HSPD1P1 RP3-455J7.3
FRG2 RPS27AP3 RPS14 RPL4P4 AC104076.2 RP3-393E18.1 RP4-654C18.1 MPLKIP RP11-147K6.2 RPS28 KRTAP4-11 HMGB1P21 TRIM16L GFRAL CTC-431G16.3 DNAJC17 GOLGA6L1 SERF2 TSLIG1 BTF3P7 FCF1P6 RPL4P3 RPL21P6 NIFKP6 EIF5AP2
NLRP4 CTD-2061E19.1 TRAPPC5 HLA-DRB8 RP11-265D20.1 RP11-347C18.1 ARMC10 RPS18 MYL6P2 RPS8P3 ATAD3C DYNLL1P3 BRD7P5 THAP12P2 RPS19P1 C12orf43 KRTAP7-1 ZFAND6P1 RP11-297B17.2 RPS7P15 RP11-473P24.2 HMGB1P5 AC073065.3 CTD-2014N11.1 BOLA2
RP11-164H5.1 RPL21P116 RP11-215P8.1 IAPP CLIC1P1 RP11-49K24.6 LY86 ANKRD19P RP11-77P16.1 RPL12P12 RP11-388B24.4 MTND4P30 GADD45GIP1 RP11-307I14.2 RPL21P107 AC012454.4 RPS23P4 RP5-1118D24.2 HYPK LSM6 PTCD1 AC104651.2 RPL3P13 RPL15 RP11-1084J3.1
YWHAQP7 RP11-570G20.1 UQCC2 RP3-406A7.1 MTFMT RP11-153I24.5 SNRPCP15 RP11-1042B17.2 RP11-458F8.3 BLOC1S1 AC019109.1 RPL5P33 RPL23P10 MRPS33 RP11-1029M24.1 PCMTD1P2 SERBP1P3 RPS4XP21 PA2G4P2 CHST5 RPS4XP19 LIN28A HSPD1P2 BSND EAF2
LSM5 RP11-345J4.1 TTC19 RPL31P11 RP11-296A18.5 RP1-144F13.4 RP11-759L5.2 AC108039.1 CYCSP52 UBE2HP1 POU5F1B RPL34P1 RPA3 RP11-471B18.1 OCIAD2 RP11-170N16.1 EEF1B2P2 RP11-809N15.3 SLC25A5P5 RP11-601I15.1 IGHVII-30-43 BCL11A NDUFAF8 RPL17P26 SNRPCP10

Transcription factor: BORCS8-MEF2B (BORCS8-MEF2B readthrough)
